# Dietary Sucrose

Organism: Homo sapiens
Source: Harmonizome dataset CTD Gene-Chemical Interactions
Set type: chemical
Association: gene-chemical associations by manual literature curation
Measurement: association by literature curation

Genes (22):
- ACOX1 (acyl-CoA oxidase 1)
- SOD1 (superoxide dismutase 1)
- CPT1A (carnitine palmitoyltransferase 1A)
- CYP1A2 (cytochrome P450 family 1 subfamily A member 2)
- NR1I3 (nuclear receptor subfamily 1 group I member 3)
- FADS2 (fatty acid desaturase 2)
- SLC2A2 (solute carrier family 2 member 2)
- UGT1A7 (UDP glucuronosyltransferase family 1 member A7)
- SOD2 (superoxide dismutase 2)
- PPARA (peroxisome proliferator activated receptor alpha)
- NCF1 (neutrophil cytosolic factor 1)
- CYP1A1 (cytochrome P450 family 1 subfamily A member 1)
- CAT (catalase)
- FASN (fatty acid synthase)
- PYY (peptide YY)
- UGT1A6 (UDP glucuronosyltransferase family 1 member A6)
- SHBG (sex hormone binding globulin)
- SIRT1 (sirtuin 1)
- UGT1A1 (UDP glucuronosyltransferase family 1 member A1)
- LEP (leptin)
- MKI67 (marker of proliferation Ki-67)
- BDNF (brain derived neurotrophic factor)

Link: http://ctdbase.org/detail.go?type=chem&acc=D019422
